Transcription factor: ZFHX3 (zinc finger homeobox 3)
Species: Homo sapiens
Database: TFLink, small- and large-scale evidence

Targets (1510):
GHDC, SNAPC5, SFT2D3, MRPS21, MGST2, MRPL48, USP54, ANKRD10, PGGT1B, SIK3, CASP9, NDUFA8, C20orf96, UROD, CACYBP, CNBD2, CRTC2, PPP2R2D, RBM47, RAB3D, RAP2A, MAIP1, PIP4P1, KIF2C, CIC,
SRA1, RNPS1, ERI2, MCTS1, COX7A2L, RPL10, DLAT, HNRNPUL1, H2BC4, MRPL13, C2orf76, ACADM, EFHC1, NPTN, IRF2BP2, PRMT2, TMEM60, SAMD4B, METTL15, IK, BLZF1, ZZZ3, ZNF561, MCM4, ZCWPW1,
TSC22D2, PPP6R3, SPDL1, SCAF11, SERINC4, BNIP1, UBP1, UBIAD1, CDKN2B, DMTF1, CLTC, PSMG3, PIF1, LCA5L, MTBP, CENPK, MNS1, ZNF440, MATN3, TIMM9, KDSR, SLC4A1AP, SIRT4, RAB30, PRPF38A,
KATNB1, ORMDL2, FASTKD5, MT-ND4, HERPUD1, DHODH, SRP19, USP49, NGDN, SLC39A6, MOV10, PACSIN2, ACTB, DCUN1D3, LSG1, ATP9B, PRKCI, ERAL1, CETN3, TRAPPC8, YJU2, ILRUN, CRIPT, PSMG1, LYRM1,
SLC2A8, PROKR1, PLEKHH3, ATF5, MNT, PHLPP2, CENPA, ZNF408, TEX46, PCDHGA8, ACTL6A, DPH3, ELP4, FDPS, PRRG2, C5orf52, EPB41L5, SLC25A5, AKAP3, ROCK1, SP2, GET3, FGF9, MYCBP2, SEM1,
ACOT8, RPS27, RBM14, YME1L1, LRRC57, DGAT2, MTMR4, CALD1, HSPB6, ANKRD35, NDUFB1, MKLN1, SUPT7L, RTTN, ZBED3, VPS18, ADGRF3, SINHCAF, CIAPIN1, BRF2, COPS5, STRIP1, IFTAP, TYW5, ARL14EP,
SDHB, SENP8, SYNGAP1, KIF3A, NDUFAF1, EGLN2, EIF3E, ATM, ATP5IF1, TPRA1, ZNF239, PNPLA8, SLC9C2, PHPT1, CNKSR1, ING1, ARHGEF3, PHF12, LMAN2L, JMJD1C, CDKL3, IER5, GALM, CYB5B, CNTD1,
CDC23, KNL1, TIAM1, NCAPD2, SMAP2, ACSL5, EEF1AKMT2, PLOD3, ACO2, UQCRC2, IMP4, TRABD2A, FANCM, CHD2, POLR3D, XPO1, FIBP, ANKRA2, HEMK2, UCP2, ANKFY1, LENG1, PCLAF, MTHFD2L, MYL12A,
WHAMM, MT-ATP6, RECQL, ARIH2, COPS2, SETD2, ALDH18A1, TSACC, CNOT3, HINFP, PPP2R5B, ERP29, ALAS2, DNM2, GINS1, DMXL2, ZNF774, RPS4Y1, METTL8, ARHGEF37, RGMB, LRP10, ABHD2, GOLPH3L, GOLM2,
SEPTIN2, ARL4A, MUC19, NFU1, KIF2B, GTF2F2, MUC5AC, BSDC1, USP1, DNAL4, NUDT15, GGA1, SCP2, FBXO48, BCL2L1, TTC33, PPP1R13L, CCNG1, PRKDC, H2AC4, VPS45, ZBTB35, CLPTM1, DCP2, NDUFA9,
PET100, SIDT2, NUP62, THAP10, TRAF3IP2, IL23A, RARS1, BRCA1, CD164, GRHL2, SNX9, CENPU, VARS2, RPL4, ALDOA, GRPEL2, CNNM2, USP25, PTPA, LCMT2, CALN1, HNRNPD, ARMC1, TAF9, GCNT3,
NUP107, GNAL, PTEN, PEX1, CCNB2, C9orf43, MT-ATP8, CENPM, UPF2, WDR75, CACTIN, RUFY1, ARHGAP5, SIPA1L3, SYNCRIP, KIAA1191, MYO9B, FKBP3, MOSPD3, TFG, G3BP1, ZNF783, KLHL7, PSMD1, LRP6,
IFT52, TMEM205, NDUFB3, GLG1, CCDC18, WASF2, MYG1, CDC50A, OTUD7B, CXorf58, LRRC66, CTDSPL2, UQCRB, ATPSCKMT, ZNF695, CCDC183, KBTBD4, POC1B, TRMT44, NDUFA11, ARAP3, DDX56, UTP18, STMN1, NUDT9,
RPS8, CDKN2D, TRIM41, SEMA3C, VMA22, AP3S2, GLRX5, MRPS22, TIMM8A, DNAJC19, SPC25, SMC1B, SMC3, FUS, TEPSIN, SSBP1, MYL6, PEX13, NDUFAF4, UFD1, HMGB1, MT-CO3, QTRT2, RCAN1, HDGFL2,
WDR83, DUSP19, TESK2, ARMH3, ITPRIP, TXNL4B, VASP, CD63, RPS25, AP3B1, B3GALNT2, TIGD6, TIMM8B, HDAC2, CRYZL1, EMC9, C19orf25, NUMA1, RNFT2, EXTL2, MIEF2, RIOK2, UBL7, LYSMD1, ENSA,
ALG2, CUL2, AIMP1, WBP1, RPS15A, NACA, DCTN4, PREPL, TUBD1, TMEM94, SNX24, DBF4B, ZRANB3, BMAL2, HYCC2, CDC123, CHTOP, CREBBP, NBR1, CNOT1, MED19, PLBD1, MED29, MTR, CCNB1IP1,
HASPIN, EFNA4, IST1, CARS2, GTF2H4, RPS29, ZNF398, ITSN1, MRPL37, STX5, TTI2, HOXA9, MTERF3, HAX1, ACBD6, SPSB1, HNRNPH1, PWWP2A, NDC1, SLC25A51, COX6A1, HBP1, RBM48, ATP5F1B, AVL9,
MORN4, HNRNPC, RPL5, DIP2C, GNB2, LRRC1, UTP6, PRDX2, TNRC6B, KIF11, DNAJA3, ZBED5, TOMM7, ALKBH8, MED16, RASGRF2, COX4I1, PSIP1, GNAI3, YARS1, DNAJB9, CCT2, RNF145, UBE2B, TMEM218,
ZNF684, YTHDC2, NR6A1, PMEL, PPP5D1P, NPM1, DUT, DOHH, SMARCC1, JAM3, POLG, SDHD, SELENOI, RCC1, GAR1, STARD4, ZFHX3, KPTN, SLC30A5, STK31, H2BC5, MPV17L2, CLK1, MT-ND1, PAIP2,
TRIM33, PEX26, SRRT, GLO1, GNB4, FBXL17, AFG2B, PHF5A, FBRS, ATF7-NPFF, MBTD1, CDKN1B, TOMM20, FCSK, HTD2, UFC1, ZNF785, ZNF786, IFT56, MCM3, UQCC6, DRC9, ATP5MC1, CTNNA1, CFAP68,
INAVA, ARHGAP1, SCAMP1, HIGD2A, GABPB2, RABIF, TJP3, CHCHD7, SCAMP3, GARS1, CLIC1, POLR2K, CLN3, RPLP1, CLU, CALM1, RAB4B, RPS13, CISD3, CCDC121, CHCHD2, SNX15, RIN1, TMCO6, NUMB,
VPS35, SEC14L1, TBC1D19, TTC8, ATG2A, ZWILCH, RPL28, RPP14, TAOK3, RAD21, CENPN, HYPK, TOX4, CENPE, HLA-DMA, RPN2, RPS6, UBLCP1, CTH, NFE2L1, RPL8, MRNIP, NUDCD2, MASTL, LAMC1,
METTL25, ALB, PIH1D2, USP36, TAF15, ZNF77, SLC5A7, PPWD1, TMEM160, TMEM135, CEP70, NHLRC3, TDP1, ZFAND6, MFAP1, VPS52, RPS27A, SLC25A11, PDXP, C21orf91, ZNF691, PPP1R21, OARD1, SNX30, IGF2,
MFSD11, CCNH, ZNF644, ANG, SEPTIN7, CLNS1A, PPM1L, TNPO1, SNRPG, USF3, UFSP2, EIF3D, VPS13B, MCEE, XRN1, PDP2, UBXN1, MT-CO1, HPR, ELP2, TRMT112, ORC6, MAPDA, AHCYL2, NAA38,
ZBTB22, CEP120, CDON, RNFT1, LMBR1L, SPRY4, IRF2BP1, ADAMTSL5, CYB5D1, INTS9, UQCRH, KATNIP, MAP4K3, RPL22, WRAP53, DSTYK, RPS5, TOP2A, COXFA4, TNFAIP8, TMEM231, AP5Z1, CCNB1, PSMA6, DCAF17,
CFAP96, TIMM17B, NOP53, MFN1, STK10, TTC32, RPL35A, PBK, SUMF1, AP2A1, MGRN1, MGAT1, SLC12A9, MT-ND3, H2AC11, SCAND1, CRAT, CORO7, LRRC61, IFRD1, CYSTM1, KIAA0753, RPL23, RBFOX2, SLC35B1,
OSGEPL1, ZNF839, SIDT1, SCNM1, ANAPC10, AGBL5, PTPN4, PSMB3, TALDO1, ST7L, SAMTOR, RWDD1, CSTF1, MED7, HMGN4, ATF6, CSTF2T, EVI5L, PAN2, FIS1, PLSCR1, FCF1, MIA2, TDRKH, FAM222B,
SLC4A11, SLC50A1, SETDB1, DHX33, EFCAB11, GHR, ZFPL1, CCDC86, CDK16, METTL1, OGA, CNPY3, EIF2AK3, SMAD3, MMUT, ILF3, ETV5, DBI, COQ4, POC1A, KRABD2, ECH1, FAM53C, NADK2, AURKA,
CANX, ZNHIT1, ARRDC4, HSP90B1, EIF2S1, POR, SQSTM1, AGPAT1, CNOT8, TMEM68, PFDN5, MAST4, TACC1, RPLP0, SEPTIN8, RPS6KB1, AFAP1, MARCHF9, AFF4, SPMIP1, MAD1L1, TMEM167B, HPS5, TNFSF9, SUCLG1,
UPRT, RNF5, RGS5, ZNF143, SPRING, RPL19, ARSK, MAN2A1, ACOX2, LARP4, ATP6AP1L, FBXW11, ANKRD13C, ZNF165, TRAPPC4, TRIT1, UBE2C, HEXIM1, CGB2, NPRL2, H2BC11, ZNF460, RPS3, EIF3B, NOL12,
RPL13A, MRPL19, CSNK1A1, MYO19, IFT74, MT-ND4L, PNN, NUF2, PPP1R10, POLQ, RGS9, ATP5MG, RMND1, ST3GAL5, GON4L, VMAC, RPL30, ATP5PO, NPEPPS, DCPH1, CALM3, CDKN1A, DYNLRB1, SRP54, ABCB8,
TSEN2, EMP3, POC1B-GALNT4, GART, GTPBP3, MDP1, RANGAP1, ISY1, HMBS, STARD13, SERPINB1, NAXE, PRPF3, TMEM117, LDHB, PDK2, EIF1, TNC, RAB5B, R3HDM1, TAF6, MRPL24, POLR1A, UBFD1, TANK,
HNRNPAB, CLDN4, NUFIP2, RPL7A, SEPSECS, TCTA, CCDC159, CA11, BORA, ZNF219, DNAAF10, CEP89, PPRC1, VPS50, RPL3, NME7, PHTF2, CCND3, MTREX, SELENOK, RC3H2, EIF3F, PQBP1, DHX38, BBC3,
LPXN, ADK, BCKDHA, WDR55, PTPN21, KCTD16, NDUFS6, LBHD1, PPP2CA, FXYD3, ITGAE, RFWD3, PLS1, TPBG, MAD2L1, RPL23A, ZFAND3, AARSD1, SELENOH, ATP8A1, RPS24, ACAD9, DBT, ATP5MC2, RTN4IP1,
PUM3, RMP64, TCERG1, SNAPC3, ZC3HC1, CCDC124, MGST3, ARMH4, THRAP3, TPD52, ACHE, PICK1, PTPRK, EMC1, NFIC, PRDX1, PDS5B, OR51B2, POLE3, BTN3A2, COX18, C1GALT1, OCIAD1, MRPS11, FBXO38,
MEF2B, CNOT10, SMYD5, PEAK1, USP48, GPR108, WDR89, DENND4A, YIPF5, HNRNPA1, HSPA8, PSMF1, POLR1G, ENO3, RBM27, APLF, FSAF1, TAS2R42, TBC1D17, RIGI, NUP205, PROSER3, PSMD7, GLCE, KDM1A,
CDC45, TRIP4, MMP2, NDUFS4, WDR31, UTP15, MT-ND6, UBE2T, GTPBP8, CAMKMT, DYRK2, MRTO4, CCDC174, YEATS4, ATL2, NIPBL, ARRDC3, MATR3, ATP13A4, ZNF687, SREBF2, MSL2, LRRC28, KIF18A, LRCH4,
TMEM53, XAB2, UIMC1, BBX, MGAT4B, CES3, ZNF33A, EXD1, FXYD5, MKKS, CCNJ, USPL1, IKZF3, EEF1AKMT3, NOP2, ARMH1, POC5, LYSMD3, DNAJC28, NRG3, SLC27A5, ABHD12, KSR2, PRR13, ACTR3C,
TK1, KLHL20, C19orf48P, AKAP9, AHCTF1, MRPL11, CDCA2, GDI2, HARS1, IMMP1L, PNO1, PPP2R1A, RPS14, ATP1B3, BLCAP, PKD1L3, AFMID, PANK1, BUB3, GRK6, SARNP, UBE3B, PPP1R12A, EXOC4, ADPRHL1,
PRMT1, BORCS8, RNF121, UNC45A, ZNF692, MAZ, PLEKHG1, BLOC1S6, OAZ2, ZCCHC8, P4HB, TTC23, VPS41, TMEM106B, HLA-DPA1, VIL1, RSPH3, KIAA0586, RPA3, PNISR, ANKRD11, CASD1, RPUSD4, HINT1, TENT4A,
HNRNPA0, SLC38A1, OPA1, ZFP91, LRPPRC, RPL18, TYW1B, ADO, GNA12, CTSO, SART3, RPS23, ZNF689, PSRC1, EIF4G2, EMSY, SYF2, RPL34, TMEM161B, LRRC41, CLN6, ZFP91-CNTF, GPRC5A, CLDN12, SHARPIN,
TMED1, SUGCT, HOXB3, ZNF778, INO80B, AP4M1, PTDSS1, TAF8, SELENOP, DHX29, SF3A3, DDAH2, AK6, ATF7, ZBTB11, DPH1, EIF5A, ILF2, KRT15, ZYX, WDR59, COX7C, HNMT, COMMD6, COQ8A,
FBXL19, SETD1A, STAM, PCDH1, NFATC4, ANKIB1, RHOF, PLEK2, GPRC5C, TOMM40L, AREL1, IL4I1, TMEM260, PLAC8, TSN, MYNN, KLHL27, PIK3C2B, HEXA, SHC1, COPE, TMEM139, YIPF1, NAE1, CCDC191,
PBX1, SRSF2, TMX2, PSMD6, TXNDC17, MSL1, SUN2, TEX15, GPN1, QNG1, HACE1, CDCA5, QRSL1, QRICH1, NOSIP, LIAT1, MICOS10-NBL1, DNMT1, TXN2, SLX4IP, ATP10B, MRPS33, ZBTB4, ENC1, RPS4X,
TPT1, UBOX5, KAT6B, ORC5, HAVCR2, GRAMD2B, VIM, CCT5, SRSF7, COPS4, COA7, PAF1, CKS1B, GTF3C1, ZSWIM1, GRIPAP1, SV2C, TRIP10, CCNI, TDRD3, RSL24D1, PIK3R3, ARAF, C2CD2L, UBB,
BCL6, ERCC1, SLC9A1, SUCO, RNF167, CCDC59, CCT3, ARID5B, MTF2, PMFBP1, GFM2, LSR, LVRN, OXNAD1, TMEM14B, RPL7L1, BKGD, PEF1, ANAPC5, MED24, ANKRD13A, MINDY2, PTP4A2, CMSS1, EWSR1,
CPEB4, FBXO24, ZSCAN31, VPS33A, CKLF, SLC44A3, DDX39B, SLC71A3P, NSA2, ARHGDIB, CDIPT, SNRPA1, MYL5, CENPW, OASL, ISG20, OTUB2, CPSF2, ARL15, GET1, MAML1, FBXO9, NKAPD1, RPLP2, GLI1,
DAD1, SPAG7, TEDC1, ELAC2, ATP6V1D, MMADHC, ITPRID2, MRTFA, HPGD, SMC2, ZNF609, RNF43, SIAH1, POLR3A, UBC, MSH2, MOB4, SATB1, SERPINB8, POLR2A, RPS12, CYB561D2, BZW2, MRPS18B, CWC25,
MPLKIP, MICOS10, ZW10, TMEM14A, MPP1, GTPBP1, MRPS27, NRDC, HILPDA, KANSL3, DCAF7, TRUB2, MROH8, CARINH, BTF3, HMGCR, GTF2H1, MPZL2, PIDD1, H3C1, MEPCE, B2M, GOLT1B, CENPP, TMEM106C,
WDR83OS, UBE2D3, CDC42SE1, TK2, NPC2, ARID4A, SLC3A2, DST, RHOA, EMP1, MAP3K14, BMAL1, NUSAP1, FAAP24, ATG12, PNPO, METTL5, SNRPD1, ZNF391, RPS18, SLCO4C1, TOM1L2, RPF1, BOK, RACK1,
PHB1, DNAAF3, ETFBKMT, LSM8, HNRNPA2B1, TNPO3, PTCH1, DCAF11, TAF12, DLG2, RNF207, PANK3, PLCZ1, DPP9, ASB8, SBF2, SLC38A11, FEM1A, LXN, LRR1, ACOX3, AKT1S1, MYO9A, MRPL51, ATOX1,
HMGCS1, FBXO16, SKIDA1, MT-ND5, TOMM22, UACA, LRRC49, PLAAT3, NDUFA2, DIAPH1, CCDC9, ASH1L, NUDT2, DDX60L, MSANTD4, AMACR, MCM7, TBCA, CNOT6, HYAL2, PIGF, CCDC91, OTUD7A, DNAAF4, TBCK,
CDK5RAP3, ZNF668, SLC25A12, NAV1, CENPQ, FAM228B, MYC, RSRC2, DDX49, CNPY4, MRPS30, USP21, EEF1A1, HAUS8, ERCC6L2, E2F2, PCNX4, SFPQ, SKIC3, UNC50, MAPK10, S100PBP, ANAPC16, CSPP1, BTN3A1,
CAND1, ITFG2, PPIA, ARHGAP11B, IFI16, CHP1, PARP14, BAZ1B, MRM3, MTMR12, TMEM259, METTL3, HOMER1, PTCD3, KCTD10, ZC3H4, RFXANK, APC, THAP5, CALM2, SEC61B, H2AZ2, TARDBP, CUX1, PUS10,
NOP16, STIL, HMMR, AFP, TARS2, MZT1, HSPA9, CFAP418, LRP3, CDC25C, PTBP1, BPNT1, MRPL46, DPAGT1, DENND1B, MEGF11, FHIT, EFCAB7, KHSRP, DBP, CCDC77, YJEFN3, IFT27, CDKL5, RNF41,
GCDH, LARS1, TOMM40, KCTD9, AP3M1, KIF3C, PIPOX, MICAL3, TMEM109, NLK, SPRY1, MAF1, PIGW, RHBDD3, EIF4A2, ITGB3BP, NOL8, RPF2, EXOSC5, ABCE1, INO80B-WBP1, TMEM267, DRC3, BCAS3, SNX8,
LUC7L, HMBOX1, HP, MLEC, SLC25A53, RAB11A, DYNC1LI2, BPGM, ABT1, RNF6, ANKRD54, LMAN2, MYB, SATB2, RAD54B, CDH8, EGR1, SDSL, CEP170, PTGES2, SLC26A7, GLOD4, IMP3, ADAT1, HARS2,
LY6G5B, NDUFB2, PTMA, ZCCHC7, TAT, CDCA7, AP1G1, C19orf53, SIRAL1, PRDX5, CLASP1, DNAJC13, ARID1A, ATAD2, RIBC2, H2BC13, PROSER1, ORC1, DNAJC16, SLC20A1, ZNHIT3, SEC24A, GABPA, HMG20A, RPL27A,
NFYA, C5orf34, ANKMY2, NXT2, KRR1, RPRD1B, OIP5, PTPN13, PDZD2, CACNB2, FSTL4, HNF4A, VCP, GTF3C5, IFNAR1, HELLS, MON1B, CKLF-CMTM1, XPNPEP1, LNPEP, FLCN, NUP85, RBM42, PAWR, ATP2C1,
CMC2, RAD17, ASCC1, MCTP1, WDR5B, NDUFAF8, MACC1, FBXO33, ZNFX1, TARBP2, SDCCAG8, NEMF, PABPC1, EEF1G, HYDIN, NASP, AKTIP, SLC33A1, C1orf174, HDLBP, ATG101, FRYL, HDAC8, MOCS2, MRPL36,
DDI2, PSMD3, TICRR, AP3S1, NDUFS3, INO80, RALY, NUDT5, MTIF3, ZSWIM3
